GO term: glucose 6-phosphate metabolic process
Species: Arabidopsis thaliana
Database: Gene Ontology annotations
Description: The chemical reactions and pathways involving glucose 6-phosphate, a monophosphorylated derivative of glucose with the phosphate group attached to C-6.
Identifier: GO:0051156
Synonyms: glucose 6-phosphate metabolism
Parent terms: is a organophosphate metabolic process; is a carbohydrate derivative metabolic process
Child terms with annotated genes: pentose-phosphate shunt (26)
Aspect: biological process
Evidence codes: IBA biological aspect of ancestor; IEA electronic annotation

Genes annotated directly (3):
- ATHXK4 (Hexokinase): involved in, IEA
- HKL1 (hexokinase-like 1): involved in, IEA
- HKL3 (hexokinase-like 3): involved in, IEA

Genes annotated directly: involved in, IBA (6):
- HXK3 (hexokinase 3)
- HXK1 (hexokinase 1)
- AT1G47845 (hexokinase)
- HXK2 (hexokinase 2)
- AT5G42740 (Sugar isomerase (SIS) family protein)
- PGI1 (phosphoglucose isomerase 1)

Further genes annotated to more specific terms (26):
AT1G12230 AT1G63290 AT1G64190 AT2G45290 AT3G01850 AT3G02360 AT3G60750 AT5G41670 AT5G44520 EMB2024 EMB3119 G6PD1 G6PD2 G6PD3 G6PD4 G6PD5 G6PD6 NADP-ME2 PGL1 PGL2 PGL4 PGL5 RPE RPI2 RSW10
TRA2
